GO term: actin nucleation
Species: Saccharomyces cerevisiae S288C
Database: Gene Ontology annotations
Description: The initial step in the formation of an actin filament, in which actin monomers combine to form a new filament. Nucleation is slow relative to the subsequent addition of more monomers to extend the filament.
Identifier: GO:0045010
Synonyms: actin filament nucleation
Parent terms: is a actin filament organization
Child terms with annotated genes: Arp2/3 complex-mediated actin nucleation (8)
Aspect: biological process
Evidence codes: IDA direct assay; IEA electronic annotation; IMP mutant phenotype; IPI physical interaction; NAS non-traceable author statement

Genes annotated directly (13):
- ARP2 (actin-related protein 2): involved in, NAS PMID:15485833
- BUD6 (formin-mediated actin nucleation enhancer): involved in, IDA PMID:41065574; IPI with AIP5 PMID:41065574
- BNI1 (formin BNI1): involved in, IDA PMID:12052901; IEA
- ARC15 (Arc15p): involved in, NAS PMID:15485833
- BZZ1 (Bzz1p): involved in, IMP PMID:16824951; IEA
- ARC35 (Arc35p): involved in, NAS PMID:15485833
- ARC19 (Arc19p): involved in, NAS PMID:15485833
- ARC40 (Arc40p): involved in, NAS PMID:15485833
- ARP3 (actin-related protein 3): involved in, NAS PMID:15485833
- BNR1 (formin BNR1): involved in, IDA PMID:30076201; IEA
- LAS17 (actin-binding protein LAS17): involved in, IDA PMID:23290554; IMP PMID:40374776; IEA
- AIP5 (Aip5p): involved in, IDA PMID:41065574; IPI with BUD6 PMID:41065574
- ARC18 (Arc18p): involved in, NAS PMID:15485833

Complexes and other annotated entities (1):
- Actin-related protein 2/3 complex: involved in, NAS PMID:15485833
